Gene set: GOBP_REGULATION_OF_FOCAL_ADHESION_DISASSEMBLY
Species: Mus musculus
Database: MSigDB 2026.2.Mm, GO biological process
Description: regulation of focal adhesion disassembly
Exact source: GO:0120182

Members (9):
- Arf6 (ARF GTPase 6)
- Cul5 (cullin 5)
- Dusp3 (dual specificity phosphatase 3 (vaccinia virus phosphatase VH1-related))
- Iqsec1 (IQ motif and Sec7 domain 1)
- Map4k4 (mitogen-activated protein kinase kinase kinase kinase 4)
- Mapre2 (microtubule-associated protein, RP/EB family, member 2)
- Pak4 (p21 (RAC1) activated kinase 4)
- Pik3r1 (phosphoinositide-3-kinase regulatory subunit 1)
- Rhou (ras homolog family member U)
